Organism: Homo sapiens
Source: Harmonizome dataset HPO Gene-Disease Associations
Set type: phenotype
Association: gene-phenotype associations by mapping disease genes to disease phenotypes
Measurement: association by data aggregation

Genes (10):
BAZ1B CLIP2 CYP24A1 ELN GTF2I GTF2IRD1 INSR LIMK1 RFC2 TBL2

Gene set: elfin facies
This is a description previously used to describe a facial form characterized by a short, upturned nose, wide mouth, widely spaced eyes, and full cheeks. Because of the imprecision in this definition it is preferable to describe these features precisely. This term is retained because it was often used in the past, but it should not be used for new annotations. (Human Phenotype Ontology, HP_0004428)
Link: http://compbio.charite.de/hpoweb/showterm?id=HP:0004428
